GO term: deactivation of mitotic spindle assembly checkpoint
Species: Gallus gallus
Database: Gene Ontology annotations
Description: A positive regulation of the mitotic metaphase/anaphase transition that results from deactivation of the mitotic spindle assembly checkpoint.
Identifier: GO:1902426
Synonyms: mitotic spindle assembly checkpoint silencing; mitotic spindle assembly deactivation
Parent terms: is a negative regulation of mitotic spindle assembly checkpoint signaling
Aspect: biological process
Evidence codes: IEA electronic annotation

Genes annotated directly (1):
- MAD2L1BP (MAD2L1 binding protein): involved in, IEA
